Organism: Homo sapiens
Source: miEAA, miRTarBase mature

microRNAs (35):
- hsa-miR-223-3p
- hsa-miR-6876-5p
- hsa-miR-20b-5p
- hsa-miR-526b-3p
- hsa-miR-508-3p
- hsa-miR-93-5p
- hsa-miR-548ah-5p
- hsa-miR-6835-3p
- hsa-miR-519a-3p
- hsa-miR-5695
- hsa-miR-3609
- hsa-miR-4453
- hsa-miR-17-5p
- hsa-miR-224-5p
- hsa-miR-4538
- hsa-miR-519d-3p
- hsa-miR-130b-3p
- hsa-miR-335-5p
- hsa-miR-106b-5p
- hsa-miR-4476
- hsa-miR-106a-5p
- hsa-miR-18b-5p
- hsa-miR-18a-3p
- hsa-miR-20a-5p
- hsa-miR-4735-3p
- hsa-miR-4422
- hsa-miR-124-3p
- hsa-miR-519c-3p
- hsa-miR-4796-3p
- hsa-miR-375-3p
- hsa-miR-519b-3p
- hsa-miR-18a-5p
- hsa-miR-26b-5p
- hsa-miR-935
- hsa-miR-4290

microRNA set: F3
